# negative regulation of steroid biosynthetic process (GO:0010894)

Organism: Homo sapiens
Source: miEAA, GO Annotations indirect mature

microRNAs (82):
hsa-miR-106b-3p, hsa-miR-16-5p, hsa-miR-6817-3p, hsa-miR-6819-5p, hsa-miR-6892-3p, hsa-miR-548an, hsa-miR-518a-5p, hsa-miR-6737-5p, hsa-miR-8485, hsa-miR-4799-5p, hsa-miR-106a-5p, hsa-miR-30e-3p, hsa-miR-6756-5p, hsa-miR-24-3p, hsa-miR-670-3p, hsa-miR-29c-3p, hsa-miR-4455, hsa-miR-4263, hsa-miR-7152-5p, hsa-miR-129-5p, hsa-miR-5011-5p, hsa-miR-1238-3p, hsa-miR-6505-5p, hsa-miR-6749-3p, hsa-miR-6812-5p,
hsa-miR-3667-3p, hsa-miR-6733-5p, hsa-miR-129-2-3p, hsa-miR-3183, hsa-miR-4469, hsa-miR-20a-5p, hsa-miR-1266-3p, hsa-miR-29c-5p, hsa-miR-335-5p, hsa-miR-6740-5p, hsa-miR-576-5p, hsa-miR-6867-5p, hsa-miR-6769b-3p, hsa-miR-6814-3p, hsa-miR-6792-3p, hsa-miR-2276-5p, hsa-miR-93-5p, hsa-miR-124-3p, hsa-miR-4328, hsa-miR-4723-3p, hsa-miR-342-5p, hsa-miR-1277-5p, hsa-miR-7110-3p, hsa-miR-519d-3p, hsa-miR-4651,
hsa-miR-3609, hsa-miR-4664-5p, hsa-miR-3924, hsa-miR-6872-5p, hsa-miR-26b-5p, hsa-miR-6747-5p, hsa-miR-548ah-5p, hsa-miR-526b-3p, hsa-miR-3615, hsa-miR-608, hsa-miR-17-5p, hsa-miR-505-3p, hsa-miR-4691-5p, hsa-miR-6873-3p, hsa-miR-642a-5p, hsa-miR-129-1-3p, hsa-miR-3124-3p, hsa-miR-30d-3p, hsa-miR-190a-3p, hsa-miR-4463, hsa-miR-20b-5p, hsa-miR-5003-5p, hsa-miR-3153, hsa-miR-6766-5p, hsa-miR-450a-1-3p,
hsa-miR-30a-3p, hsa-miR-527, hsa-miR-574-5p, hsa-miR-106b-5p, hsa-miR-6739-5p, hsa-miR-561-3p, hsa-miR-7155-5p
